GO0004972 n methyl d aspartate selective glutamate receptor activity
Rattus norvegicus, miEAA, miRWalk GO mature

microRNAs (1):
- rno-miR-132-3p
